# Kinome_2289

Organism: Homo sapiens
Source: DSigDB
Evidence: kinase inhibitor profiling, Roche panel

Targets (1):
- CLK4 (CDC like kinase 4): Ki 12.5893 nM
